# activation-induced cell death of T cells

Organism: Danio rerio
Source: Gene Ontology annotations
Aspect: biological process
Evidence codes: IBA biological aspect of ancestor

A T cell apoptotic process that occurs towards the end of the expansion phase following the initial activation of mature T cells by antigen and is triggered by T cell receptor stimulation and signals transmitted via various surface-expressed members of the TNF receptor family such as Fas ligand, Fas, and TNF and the p55 and p75 TNF receptors.

Genes annotated directly (1):
- siva1 (SIVA1, apoptosis-inducing factor): involved in, IBA

Identifier: GO:0006924
Synonyms: activation-induced cell death of T lymphocytes; activation-induced cell death of T-cells; activation-induced cell death of T-lymphocytes
Parent terms: is a T cell apoptotic process; part of T cell homeostasis
